fatty acid derivative metabolic process
Gallus gallus, Gene Ontology annotations

The chemical reactions and pathways involving fatty acid derivative.

Identifier: GO:1901568
Synonyms: fatty acid derivative metabolism
Parent terms: is a lipid metabolic process
Child terms with annotated genes: wax metabolic process (1); fatty-acyl-CoA metabolic process (19); fatty acid derivative catabolic process (10); fatty acid derivative biosynthetic process (13); leukotriene A4 metabolic process (1); fatty alcohol metabolic process (2)
Aspect: biological process
Evidence codes: IEA electronic annotation

Genes annotated directly (2):
- FAR1 (fatty acyl-CoA reductase 1): involved in, IEA
- FAR2 (fatty acyl-CoA reductase 2): involved in, IEA

Further genes annotated to more specific terms (30):
- A0A8V0WZV8
- ACAT1 (acetyl-CoA acetyltransferase 1)
- ACOT7 (acyl-CoA thioesterase 7)
- ACSL1 (acyl-CoA synthetase long-chain family member 1)
- ACSL3 (acyl-CoA synthetase long chain family member 3)
- ACSL4 (acyl-CoA synthetase long chain family member 4)
- ACSL5 (acyl-CoA synthetase long-chain family member 5)
- ACSL6 (acyl-CoA synthetase long-chain family member 6)
- ADHFE1 (alcohol dehydrogenase, iron containing 1)
- ALDH3A2 (aldehyde dehydrogenase 3 family member A2)
- ALOX5 (arachidonate 5-lipoxygenase)
- BCKDHA (branched chain keto acid dehydrogenase E1, alpha polypeptide)
- BCKDHB (branched chain keto acid dehydrogenase E1 subunit beta)
- DBT (dihydrolipoamide branched chain transacylase E2)
- DGAT2 (diacylglycerol O-acyltransferase 2)
- DLD (dihydrolipoamide dehydrogenase)
- DPEP1 (dipeptidase 1)
- DPEP2 (dipeptidase 2)
- ELOVL4 (ELOVL fatty acid elongase 4)
- ELOVL6 (ELOVL fatty acid elongase 6)
- ELOVL7 (ELOVL fatty acid elongase 7)
- GCDH (glutaryl-CoA dehydrogenase)
- GGT5 (gamma-glutamyltransferase 5)
- HMGCL (3-hydroxymethyl-3-methylglutaryl-CoA lyase)
- HMGCS2 (3-hydroxy-3-methylglutaryl-CoA synthase 2)
- LOC107057318 (uncharacterized LOC107057318)
- LYPLA2 (lysophospholipase 2)
- NUDT19 (nudix hydrolase 19)
- OXCT1 (3-oxoacid CoA-transferase 1)
- PECR (peroxisomal trans-2-enoyl-CoA reductase)
